positive regulation of fast-twitch skeletal muscle fiber contraction
Bos taurus, Gene Ontology annotations

Any process that activates or increases the frequency, rate or extent of fast-twitch skeletal muscle contraction.

Identifier: GO:0031448
Synonyms: positive regulation of fast-twitch skeletal muscle contraction; up regulation of fast-twitch skeletal muscle contraction; up-regulation of fast-twitch skeletal muscle contraction; upregulation of fast-twitch skeletal muscle contraction
Parent terms: is a regulation of fast-twitch skeletal muscle fiber contraction; is a positive regulation of striated muscle contraction
Regulates: positively regulates fast-twitch skeletal muscle fiber contraction
Aspect: biological process
Evidence codes: IEA electronic annotation

Genes annotated directly (1):
- ACTN3 (actinin alpha 3): involved in, IEA
